H3K4me1_Adult Kidney
Homo sapiens, Harmonizome dataset Roadmap Epigenomics Histone Modification Site Profiles

Set type: histone modification site profile
Association: gene-histone modification site profile associations by modification of histone near gene in cell or tissue
Measurement: histone DNA-binding by ChIP-seq

Genes (2892):
AAAS, ABCA7, ABCC10, ABCC3, ABCD2, ABCE1, ABHD5, ABI2, ABI3BP, ABITRAM, ABLIM2, ABRAXAS1, ABRAXAS2, ABT1, ACAD10, ACAD8, ACAD9, ACAT2, ACIN1, ACOT7, ACOXL, ACP1, ACSS2, ACTA2, ACTL6A,
ACTN1, ACTN2, ACTR10, ACTR3C, ACVR1C, ADAM11, ADAM12, ADAM19, ADAM22, ADAM23, ADAM8, ADAMTS14, ADAMTS19, ADAMTS6, ADAMTS7, ADAP2, ADCK2, ADCY10, ADCY4, ADCY8, ADGB, ADGRL1, ADGRV1, ADH6, ADK,
ADM5, ADPGK, ADRB1, ADRB3, AFG1L, AFG2A, AFG2B, AFG3L1P, AGA, AGAP3, AGBL4, AGK, AGPAT3, AGPAT5, AGT, AGTPBP1, AGTRAP, AHCY, AHI1, AHI1-DT, AIRIM, AK5, AK7, AK8, AKR1E2,
AKR7A2, AKT3, ALDH16A1, ALDH1B1, ALDH8A1, ALG1, ALG10, ALG10B, ALG11, ALG5, ALG8, ALKAL1, ALKBH1, ALKBH3, ALKBH6, ALX4, ALYREF, AMBP, AMBRA1, AMDHD1, AMER2, AMN1, AMZ2, ANAPC11, ANAPC7,
ANGPTL3, ANKRA2, ANKRD16, ANKRD17, ANKRD18B, ANKRD2, ANKRD26, ANKRD29, ANKRD49, ANKRD6, ANKS1B, ANLN, ANO10, AP3B2, AP3M1, AP4B1, AP5M1, AP5S1, AP5Z1, APAF1, APBA3, APC, APEH, APH1B, APIP,
APLF, APOBEC3B, APOBEC4, APOL6, APOO, APRT, ARB2A, ARC, ARFRP1, ARHGAP19, ARHGAP19-SLIT1, ARHGAP20, ARHGAP26, ARHGAP27, ARHGAP29, ARHGAP4, ARHGEF40, ARIH2OS, ARL11, ARL16, ARL2BP, ARL4A, ARL5B, ARL5C, ARL6,
ARL6IP1, ARL6IP4, ARMC10, ARMC2, ARMH4, ARPC1B, ARRDC1-AS1, ARRDC2, ARRDC3, ARSA, ASAH2B, ASB16, ASB3, ASB8, ASCC1, ASGR2, ASNS, ASPA, ASPG, ASPN, ASTN2, ATAD1, ATAD2, ATAD3A, ATAD5,
ATG16L2, ATG2A, ATG9A, ATL2, ATOH1, ATOH7, ATP1A2, ATP5MK, ATP5PD, ATP6V0A1, ATP6V1C2, ATP7B, ATP8A2, ATP8B1, ATP9B, ATPAF2, ATPSCKMT, ATR, ATRIP, ATXN2L, ATXN7L2, ATXN7L3, AUP1, AURKAP1, AURKB,
AVPR1A, AVPR2, AXDND1, B3GALT6, B4GALT6, BABAM2, BACE1, BAD, BAG1, BAG4, BAIAP2L2, BANF1, BATF2, BBOF1, BBOX1, BBS1, BBS7, BBX, BCAS3, BCAT1, BCCIP, BCKDHA, BCL11A, BCL2L14, BCL3,
BCL9, BCO1, BCRP2, BCS1L, BDNF-AS, BEAN1, BEND6, BET1L, BFSP1, BICDL1, BICRAL, BIRC3, BLM, BLOC1S6, BLTP2, BLZF1, BMAL2, BMI1, BMP2, BMP3, BMPER, BMPR1A, BMS1, BOC, BOLA1,
BOLA3, BOLA3-DT, BOLL, BORA, BRAP, BRCA2, BRF1, BRF2, BRINP2, BRINP3, BRIP1, BRIX1, BRPF1, BRSK2, BRWD1, BST2, BTBD10, BTN3A2, BUB3, BZW2, C10orf53, C10orf62, C11orf24, C11orf68, C14orf119,
C16orf46, C17orf75, C18orf54, C19orf47, C1orf162, C1orf50, C1RL, C1RL-AS1, C1S, C20orf96, C21orf58, C2CD3, C2orf42, C3orf18, C3orf80, C4orf33, C5orf22, C5orf34, C5orf63, C6orf120, C6orf52, C7orf57, C8B, C8orf33, C8orf44,
C8orf44-SGK3, C8orf48, C9orf43, C9orf78, CA11, CA13, CA6, CABLES2, CABYR, CACNA1S, CACNB4, CACNG4, CACYBP, CALB2, CALCB, CALHM4, CAMK1, CAMK1D, CAMK2B, CAMK2N2, CAMK4, CAMLG, CAP2, CAPG, CAPZA1,
CARMIL1, CASC15, CASS4, CATSPERE, CAV1, CBX2, CBY1, CC2D1B, CCBE1, CCDC121, CCDC124, CCDC13, CCDC134, CCDC136, CCDC137, CCDC15, CCDC150, CCDC159, CCDC169, CCDC169-SOHLH2, CCDC170, CCDC171, CCDC175, CCDC180, CCDC184,
CCDC196, CCDC25, CCDC39, CCDC43, CCDC68, CCDC7, CCKAR, CCKBR, CCL15, CCM2L, CCN3, CCNA1, CCNB1, CCNB2, CCND3, CCNF, CCNG1, CCNL2, CCNQ, CCRL2, CCSAP, CCT6A2P, CD1D, CD226, CD274,
CD47, CDADC1, CDAN1, CDC14B, CDC16, CDC37, CDC42BPA, CDC50CP, CDCA4, CDCA5, CDCA7, CDH15, CDHR1, CDK19, CDK2, CDK5RAP2, CDKAL1, CDKL2, CDKN2B, CDKN2B-AS1, CDKN3, CDNF, CDS1, CDT1, CDV3,
CEBPA, CEBPB, CELF6, CENPA, CENPBD1P, CENPF, CENPH, CENPL, CENPM, CENPO, CENPP, CEP104, CEP126, CEP131, CEP135, CEP15, CEP152, CEP162, CEP19, CEP295, CEP41, CEP43, CEP44, CEP57, CEP72,
CEP76, CERKL, CERS5, CFAP119, CFAP126, CFAP144, CFAP157, CFAP206, CFAP20DC, CFAP210, CFAP263, CFAP299, CFAP36, CFAP410, CFAP418, CFAP43, CFAP52, CFAP53, CFAP61, CFAP69, CFAP70, CFAP90, CFAP91, CFL1, CH25H,
CHAD, CHCHD2, CHCHD6, CHCT1, CHFR, CHMP1A, CHMP1B, CHMP4A, CHN1, CHPF, CHRD, CHRNA5, CHRNB2, CHRNB4, CHST6, CIAPIN1, CIART, CIB2, CIB4, CIBAR1-DT, CIDEB, CIMAP1C, CIMAP3, CIMIP2B, CIMIP2C,
CIMIP6, CINP, CIP2A, CISD2, CISH, CIT, CITED1, CKAP5, CKLF, CKLF-CMTM1, CLDN1, CLDN15, CLDN5, CLGN, CLHC1, CLIP3, CLLU1-AS1, CLMP, CLUHP3, CLUL1, CLYBL, CMPK2, CMSS1, CMTM2, CMTR1,
CNIH1, CNOT11, CNOT9, CNPY2, CNTFR, CNTN4, CNTNAP2, COA4, COBL, COCH, COG7, COL1A2, COL21A1, COL22A1, COL24A1, COL25A1, COLEC10, COLGALT1, COMMD7, COMMD9, COPA, COPE, COPG2, COPS2, COPS9,
COQ7, COQ9, CORIN, COX14, COX15, COX19, COX4I1, CPA1, CPE, CPLANE1, CPNE3, CPNE5, CPS1, CPTP, CPXM1, CPZ, CR1, CR1L, CR2, CRACDL, CRACR2A, CRAT, CREBL2, CREBRF, CREG2,
CRYBG1, CRYGN, CSMD2, CSNK1G1, CSPP1, CST13P, CTH, CTNS, CTSK, CTSZ, CUTC, CXCL10, CXCL3, CXCL5, CXorf58, CXXC1, CYB5R1, CYP1A1, CYP1B1, CYP24A1, CYP26C1, CYP2C8, CYP2J2, CYP39A1, CYP46A1,
CYP4F11, CYP51A1, CYP7B1, CYTIP, CZIB, DACH1, DACH2, DACT3, DALRD3, DAPK3, DARS2, DBF4B, DBX1, DCAF10, DCAF13, DCAF4, DCDC1, DCLRE1B, DCP2, DCTN2, DCTN3, DCTN5, DCTN6, DCUN1D2, DCUN1D5,
DCXR, DDIT3, DDN, DDOST, DDX11, DDX18, DDX27, DDX28, DDX49, DDX50, DDX51, DDX59, DDX60, DDX60L, DEDD2, DEF6, DEF8, DENND10, DENND10P1, DENND2C, DENND6B, DENR, DEPDC1, DEPDC1B, DFFB,
DGKA, DGKE, DGKH, DGKI, DHDH, DHFR, DHRS13, DHRS4-AS1, DHX40, DHX57, DHX8, DIMT1, DIRAS2, DIS3L, DISC1, DISP1, DISP2, DKC1, DKFZP434J0226, DKK1, DLEC1, DLG2, DLGAP5, DLL3, DLX1,
DLX5, DMAP1, DMC1, DMRTA2, DMWD, DNA2, DNAAF10, DNAH10, DNAH11, DNAH6, DNAH9, DNAJB1, DNAJB14, DNAJB2, DNAJB6, DNAJC10, DNAJC18, DNAJC21, DNAJC24, DNAJC5B, DNAL1, DNAL4, DNER, DNM3, DNPH1,
DNTTIP1, DOC2GP, DOCK9, DOK6, DPAGT1, DPCD, DPEP2, DPH2, DPH7, DPM1, DPP3, DPY30, DPYSL3, DPYSL5, DRAXIN, DRC2, DRC4, DRC9, DRD1, DROSHA, DSCC1, DSCR9, DTWD1, DTWD2, DUS4L,
DUSP1, DUT, DYDC1, DYDC2, DYNC1H1, DYNLRB2, DYNLT2, DYNLT2B, DYNLT4, DYNLT5, DZANK1, DZIP3, E2F5, E2F8, EAF1, EBF2, EBLN2, ECE2, ECEL1P2, ECI1, ECM2, EDC3, EDC4, EDEM3, EEF1B2,
EEF1D, EEF1DP3, EEF1G, EEF2, EEFSEC, EEIG2, EFCAB10, EFCAB6, EFCAB7, EFNB3, EFR3B, EGF, EGFEM1P, EGFLAM, EGLN1, EGR3, EID2, EIF1AD, EIF2B1, EIF2S1, EIF3F, EIF3I, EIF3K, EIF4A3, EIF5A2,
EIF5B, ELAVL2, ELF1, ELF3, ELMOD1, ELOC, ELOF1, ELOVL2, ELP1, ELP2, ELP4, ELP5, EMC4, EMC6, EMC7, EMC8, EMD, EMILIN1, EMP3, EMSY, ENDOU, ENGASE, ENHO, ENO4, ENOPH1,
ENOX1, ENPP2, ENPP5, ENPP7, ENTPD3, ENTPD5, ENTR1, EOGT, EOLA1, EPB41, EPHA3, EPHA6, EPHB6, EPOP, ERAL1, ERBB2, ERC1, ERCC4, ERCC8, EREG, ERG28, ERGIC3, ERH, ERI2, ERICH5,
ERICH6B, ERLEC1, ERLIN1, ERMARD, ERMN, ERN1, ERVMER34-1, ESPL1, ESR2, ESRP1, ESYT2, ETNPPL, ETV4, ETV5, EVA1B, EWSAT1, EXD2, EXD3, EXO1, EXOC1, EXOC5, EXOC7, EXOC8, EXOSC10, EXOSC4,
EXOSC5, EXOSC6, EXOSC9, EXT2, EXTL2, EYA4, FABP1, FAF1, FAHD2A, FAIM, FAIM2, FAM111B, FAM13C, FAM151B, FAM168B, FAM184B, FAM201A, FAM20C, FAM221A, FAM227B, FAM229B, FAM234A, FAM241B, FAM24B, FAM24B-CUZD1,
FAM3B, FAM3D, FAM47E-STBD1, FAM50B, FAM78B, FAM89B, FANCE, FANCM, FBF1, FBH1, FBLL1, FBN2, FBXL18, FBXL19, FBXL20, FBXL6, FBXO5, FBXW7, FDX2, FDXACB1, FDXR, FER, FERMT2, FERMT3, FERRY3,
FGF1, FGF10, FGF12, FGF2, FGF8, FGL2, FIBIN, FIGLA, FIGNL1, FIZ1, FKBP5, FKTN, FLII, FLJ36777, FLNC, FLT1, FLVCR1, FLVCR1-DT, FLYWCH2, FMO2, FN1, FNDC4, FNTB, FOXH1, FOXQ1,
FOXRED1, FREM3, FRMD6-AS1, FSAF1, FSBP, FSTL4, FSTL5, FTCDNL1, FUZ, FXYD1, FZD10, FZD2, GABRA2, GAD2, GALE, GALK2, GALNS, GALNT11, GALNT12, GALNT9, GALNTL6, GALR1, GAN, GAPVD1, GAR1,
GARIN1A, GARS1, GAS2L3, GATB, GATD1, GBP2, GBX1, GCA, GCC1, GCC2, GDAP1, GDAP2, GDE1, GDPD5, GEMIN8, GEN1, GFM1, GFPT2, GGACT, GGT5, GHRLOS, GHSR, GID4, GIMAP2, GINS3,
GINS4, GIT1, GJA4, GJA8, GJB1, GJC3, GLIPR1L1, GLOD4, GLUD1, GMEB1, GMEB2, GMNC, GMPPA, GMPR, GMPS, GNA14, GNAL, GNAO1-AS1, GNMT, GNPAT, GNRHR2, GOLGA1, GOLGA2, GON7, GPALPP1,
GPATCH3, GPATCH4, GPC5, GPD2, GPER1, GPN1, GPR107, GPR158, GPR161, GPR27, GPR35, GPR52, GPR68, GPR83, GPRASP3, GPS2, GPX1, GRAMD1A, GRB14, GREB1L, GREM2, GRHL3, GRIN2A, GRIN3A, GRK2,
GRK6, GRM8, GRPEL1, GRPEL2, GSC, GSDME, GSK3B, GTF2A2, GTF2E1, GTF2F2, GTF2H1, GTF2H3, GTF3C3, GTPBP2, GUCA2A, GUCA2B, GUCD1, GUCY1A2, GUF1, GYG1, GYS1, H2AC11, H2AC15, H2AC16, H2AC17,
H2AC25, H2AC8, H2AJ, H2BC11, H2BC12, H2BC15, H2BC26, H2BC6, H2BC8, H3C11, H3C7, H4C3, H4C6, H4C8, HABP2, HABP4, HACD2, HAND1, HAND2-AS1, HAO2, HAS2, HAUS3, HAUS5, HAUS6, HAVCR1,
HBD, HBEGF, HBM, HBQ1, HCG25, HCLS1, HDAC7, HDAC9, HDDC3, HDIP1, HEATR6, HECTD4, HELLS, HES5, HEXIM2, HEY2, HGFAC, HGS, HHIP, HIGD2A, HIRIP3, HJURP, HMCES, HMCN1, HMG20B,
HMGA2, HMGN2, HMGXB3, HMMR, HNRNPA1, HNRNPA1P10, HNRNPDL, HNRNPUL2, HNRNPUL2-BSCL2, HOXA4, HPS4, HPS5, HPSE, HPX, HRAS, HS3ST2, HS3ST3A1, HS3ST3B1, HS6ST3, HSDL2, HSF2BP, HSF4, HSP90AB4P, HSPA14, HSPA2,
HSPBAP1, HSPD1, HSPH1, HTR1E, HTR7, HTRA1, HVCN1, IARS1, IARS2, ICA1, ICA1L, ICAM5, ID4, IDH3B, IDH3G, IDS, IDUA, IER3, IFI16, IFI30, IFI44L, IFI6, IFIH1, IFIT2, IFITM3,
IFNAR2, IFT25, IFT27, IFT54, IFT80, IGF2BP1, IGF2BP2-AS1, IGFALS, IGHMBP2, IGSF11, IGSF8, IHH, IKBIP, IKBKB, IL12A, IL13RA1, IL18, IL1B, IL1R2, IL27, IL40, IL7, IMMP1L, INAFM1, ING3,
ING4, INHBB, INIP, INKA2, INO80, INO80E, INPP4B, INPP5E, INPP5F, INSM2, INTS1, INTS11, INTS14, INTS15, INTS3, INTS8, IQGAP3, IRAK1BP1, IRAK4, IRF4, IRX3, ISCU, ISG20L2, ISL1, ISLR2,
ISM2, ISY1, ISY1-RAB43, ISYNA1, ITGB3BP, ITGB8, IZUMO1, JAM2, JCAD, JMJD4, JPH1, KATNB1, KBTBD4, KCNA1, KCNA2, KCNAB2, KCNB2, KCND2, KCND3, KCNE3, KCNF1, KCNG3, KCNH1, KCNIP4, KCNJ2,
KCNJ5, KCNJ5-AS1, KCNK13, KCNN2, KCNQ4, KCNQ5, KCNRG, KCNS3, KCNT2, KCNV1, KCTD13, KCTD19, KCTD7, KDM5B, KEL, KIAA0586, KIAA1143, KIAA1217, KIAA1328, KIAA1614, KIF15, KIF18B, KIF19, KIF20B, KIF27,
KIF4A, KIFC3, KLC2, KLHDC4, KLHL26, KLHL27, KLHL29, KLHL32, KLHL42, KMT5A, KMT5C, KNG1, KNL1, KNSTRN, KPNA2, KRIT1, KRT13, KRTAP16-1, KRTAP5-10, KYAT1, KYNU, L3MBTL1, LAD1, LAMA3, LARP6,
LBX2, LCK, LCORL, LEAP2, LEFTY1, LEFTY2, LEPROTL1, LGALS1, LGALS17A, LGALS8-AS1, LGR5, LGR6, LHFPL3, LIG1, LIMK1, LIN7C, LIN9, LINC00114, LINC00265, LINC00303, LINC00313, LINC00324, LINC00339, LINC00473, LINC00486,
LINC00488, LINC00526, LINC00574, LINC00597, LINC00619, LINC00652, LINC01816, LINC02872, LINC02897, LINC02908, LINC02913, LINC03042, LINGO1, LLPH, LMF2, LMO3, LNPK, LOC100126784, LOC100128288, LOC100128361, LOC100128398, LOC100128531, LOC100128714, LOC100130705, LOC100130950,
LOC100130992, LOC100131347, LOC100131691, LOC100133286, LOC100134368, LOC100268168, LOC100270746, LOC100379224, LOC100499484, LOC100499489, LOC100505715, LOC100506314, LOC100506469, LOC100506472, LOC100507250, LOC148413, LOC150776, LOC151174, LOC155060, LOC283299, LOC283731, LOC284023, LOC284080, LOC285629, LOC286189,
LOC339529, LOC340357, LOC344967, LOC375196, LOC389705, LOC399715, LOC399815, LOC400548, LOC440461, LOC554206, LOC554223, LOC643387, LOC644554, LOC645434, LOC648987, LOC653486, LOC728392, LOC729506, LOC81691, LOC91450, LPAR2, LPCAT4, LPL, LRFN2, LRFN3,
LRFN5, LRIF1, LRRC23, LRRC25, LRRC31, LRRC36, LRRC41, LRRC45, LRRC49, LRRC71, LRRC8A, LRRFIP2, LRRTM2, LRSAM1, LRTOMT, LSM1, LSM3, LSR, LTV1, LUZP2, LVRN, LY75, LY75-CD302, LYRM2, LYSMD4,
LZTR1, MAB21L1, MAB21L4, MACROD1, MACROD2, MAD2L2, MAF1, MAGEH1, MAGOHB, MAIP1, MAK, MAK16, MALAT1, MAMLD1, MAN1B1, MAN2A2, MAN2C1, MANEAL, MAP1LC3C, MAP2K5, MAP2K6, MAP2K7, MAP3K6, MAP6D1, MAP9,
MAPK7, MAPKAPK3, MAPKAPK5, MAPKAPK5-AS1, MAPRE2, MAPRE3, MARCHF3, MARCKS, MARK1, MARK2P9, MARVELD1, MASP1, MATCAP2, MATR3, MAU2, MBD4, MBTPS1, MCC, MCF2L2, MCM10, MCM2, MCM3, MCM4, MCMDC2, MCOLN2,
MCOLN3, MCPH1, MCRIP1, MCRS1, MCTP1, MCUB, MDGA2, MDH2, ME2, MED18, MED23, MED6, MEF2B, MEGF11, MELTF, MELTF-AS1, MEOX2, METAP1D, METTL14, METTL18, METTL2B, METTL3, METTL8, MEX3B, MFAP1,
MFN1, MFSD2A, MFSD2B, MGAT1, MGAT2, MGMT, MICU3, MINAR1, MIPOL1, MIR101-2, MIR1180, MIR1181, MIR1248, MIR1258, MIR1284, MIR1292, MIR1307, MIR152, MIR181A2HG, MIR181B2, MIR1908, MIR191, MIR192, MIR194-2, MIR199B,
MIR203B, MIR211, MIR2117, MIR23A, MIR2682, MIR27A, MIR3140, MIR3153, MIR3154, MIR3155A, MIR3155B, MIR3185, MIR31HG, MIR326, MIR330, MIR34A, MIR34C, MIR3654, MIR3664, MIR3665, MIR3688-1, MIR374A, MIR378D2, MIR3922, MIR4257,
MIR4277, MIR4281, MIR4285, MIR4290, MIR4429, MIR4434, MIR4462, MIR4488, MIR4498, MIR4646, MIR4657, MIR4659B, MIR4691, MIR4714, MIR4715, MIR4762, MIR4783, MIR4792, MIR497HG, MIR545, MIR573, MIR605, MIR646HG, MIR7-1, MIR9-2,
MIRLET7A1, MIRLET7F1, MIS12, MIS18A, MITD1, MKI67, MLLT11, MLLT6, MLPH, MLX, MLXIPL, MMAA, MME, MMP16, MMS22L, MN1, MNX1, MOCS3, MON1B, MORC2, MORN2, MOXD1, MPP7, MPV17, MPV17L2,
MRE11, MREG, MRM2, MRPL1, MRPL12, MRPL18, MRPL20, MRPL21, MRPL30, MRPL32, MRPL4, MRPL43, MRPL54, MRPL55, MRPL58, MRPL9, MRPS15, MRPS16, MRPS26, MRPS27, MRPS30, MRS2, MRTO4, MSANTD1, MSANTD2,
MSH3, MSH4, MSRA, MSRB3, MSS51, MT1JP, MT1X, MTA2, MTA3, MTFR2, MTG2, MTIF2, MTMR11, MTMR2, MTMR7, MTRFR, MTX1, MVB12A, MVB12B, MXD1, MYBPHL, MYCBP, MYCN, MYCNOS, MYDGF,
MYEOV, MYH11, MYH7, MYLK-AS1, MYLK4, MYO3B, MYO5B, MYOCD, MYOZ2, MZT1, MZT2A, N4BP2, N4BP2L1, NAA25, NAA38, NAALAD2, NACAD, NALF1, NAPRT, NAXE, NBAS, NCAM2, NCAPD2, NCAPG2, NCAPH,
NCAPH2, NCBP1, NCOA7, NCOR1, NCSTN, NDNF, NDUFAF2, NDUFAF3, NDUFAF6, NDUFAF8, NDUFB5, NDUFB7, NDUFS1, NDUFS3, NDUFS6, NDUFS8, NEFL, NEK2, NEK3, NEK9, NELFB, NEMP1, NENF, NEURL2, NEURL4,
NFATC2, NFATC4, NFKBIZ, NGDN, NHLRC1, NHSL1-AS1, NIBAN1, NICOL1, NIF3L1, NIM1K, NIPAL2, NIPSNAP2, NIPSNAP3B, NKAIN3, NKAIN4, NKAPD1, NKAPL, NKIRAS1, NKX2-2, NKX2-5, NKX2-6, NKX3-1, NKX3-2, NLE1, NLGN3,
NLRP1, NLRP14, NLRX1, NME1, NME1-NME2, NME7, NMRAL2P, NMU, NOC4L, NOL11, NOL12, NOL4, NOL8, NOL9, NOLC1, NOM1, NOP14-AS1, NOP16, NOP2, NOP56, NOP9, NOPCHAP1, NOTO, NOVA2, NOXA1,
NPHP4, NPL, NPM2, NPPC, NPY2R, NR3C1, NR4A1, NRIP3, NRP2, NSD2, NSL1, NSMAF, NSMCE1, NSMCE2, NSUN5, NT5C3B, NT5M, NTAN1, NUCB2, NUDCD2, NUDT1, NUDT13, NUDT17, NUDT6, NUF2,
NUFIP1, NUP107, NUP133, NUP35, NUP85, NUP88, NUPR1, NUSAP1, NXF1, NXPE3, NXPH2, NXPH3, NXT1, NYAP1, ODAD4, ODC1, ODR4, OFD1, OGFOD3, OIP5, ONECUT2, OR2S2, ORAI2, ORC2, OSBP2,
OSBPL6, OSER1, OSGEPL1, OSGIN1, OSMR, OSR2, OXGR1, OXLD1, OXNAD1, P2RX1, P2RX6, P3H1, PAAF1, PABPC4L, PACS1, PAFAH1B3, PAICS, PAK1IP1, PALB2, PALM2AKAP2, PAM, PAM16, PAN2, PAQR3, PAQR9,
PARP3, PARP6, PARPBP, PASK, PAXIP1, PBK, PBLD, PCBD1, PCCB, PCDH17, PCDH7, PCDHAC1, PCDHGA11, PCED1A, PCGF3, PCNA-AS1, PCNT, PCNX2, PCOLCE2, PCOTH, PCP4, PCP4L1, PCSK1, PCSK7, PDCD11,
PDCD2, PDCL3, PDE1B, PDE7B, PDE8B, PDGFRL, PDHX, PDK1, PDLIM7, PDSS2, PDX1, PDZD11, PDZD7, PDZD9, PDZRN3, PEBP4, PECAM1, PEF1, PEG10, PER1, PERM1, PERP, PEX1, PEX14, PEX19,
PEX7, PGAM5, PGAP1, PGAP6, PGD, PGGHG, PGLS, PHAF1, PHC1, PHETA1, PHF10, PHF20, PHF21B, PHKG1, PHLDA1, PHOSPHO2, PHOSPHO2-KLHL23, PHOX2B, PHTF1, PHYH, PHYHIP, PICK1, PIEZO1, PIGB, PIGX,
PIGY, PIGZ, PIH1D2, PIK3R3, PILRA, PIM2, PIMREG, PINK1, PJVK, PKD2L2, PKHD1L1, PKIA, PKN3, PKP1, PLA2G7, PLA2R1, PLAC9, PLAGL1, PLAT, PLCE1, PLCXD3, PLD1, PLD3, PLEK2, PLEKHA8,
PLEKHF1, PLEKHG5, PLEKHM2, PLEKHO2, PLPPR1, PLPPR4, PLPPR5, PLS1, PLXDC2, PLXNB1, PLXNC1, PMEL, PMF1, PMF1-BGLAP, PMPCA, PMPCB, PNMA2, PNPLA1, PNPLA7, POC1A, PODNL1, POLA2, POLD3, POLE3, POLL,
POLQ, POLR1B, POLR1E, POLR1F, POLR2B, POLR2D, POLR2K, POLR3F, POM121L2, POMP, PON2, POP4, POP7, POPDC1, PORCN, POU4F2, PPA1, PPAT, PPDPF, PPFIA2, PPIB, PPIL3, PPM1G, PPME1, PPP1R1C,
PPP1R3E, PPP1R42, PPP1R7, PPP2R5E, PPP3CB, PQBP1, PRAG1, PRC1, PRDM1, PRDM8, PRDX2, PRDX5, PRELID2, PRELID3A, PRIM2, PRKAA1, PRKAB2, PRKACB, PRKAR1B, PRKCH, PRKCZ, PRKDC, PRKRA, PRMT2IP, PRMT5,
PRMT6, PRMT7, PRORSD1P, PROSER3, PROX1, PRP4K, PRPF31, PRPF40B, PRR11, PRR18, PRR5-ARHGAP8, PRR7, PRRT1, PRRT3, PRSS12, PRSS27, PRTFDC1, PRXL2A, PRXL2C, PSMA2, PSMA5, PSMA6, PSMB5, PSMC4, PSPN,
PSRC1, PTCHD4, PTGR2, PTH2R, PTK7, PTMS, PTPA, PTPDC1, PTPN2, PTPN5, PTRH1, PURG, PUS10, PUS3, PUS7L, PWP1, PXDN, PXMP4, PYGL, PYROXD1, QDPR, QRFP, QRSL1, QTMAN, QTRT2,
RAB19, RAB23, RAB27A, RAB27B, RAB28, RAB2B, RAB30, RAB31, RAB38, RAB3C, RAB4B, RAB4B-EGLN2, RAB6B, RABEPK, RABIF, RABL3, RACGAP1, RAD1, RAD18, RAD54B, RAD54L, RAD54L2, RAET1E, RAET1K, RAET1L,
RALBP1, RAMAC, RAN, RANBP3L, RANBP9, RANGAP1, RARRES2, RASA1, RASL11A, RASSF8, RAVER1, RBKS, RBL1, RBM19, RBM27, RBM45, RBM48, RBM8A, RBMS3, RBP5, RCAN3, RCAN3AS, RCHY1, RCN1, RCN2,
RECQL, REEP3, REEP6, RELA, RELL1, REM1, RETREG1, REX1BD, REXO4, RFC3, RFC4, RFESD, RFX2, RFX3, RFX5, RFX7, RGS10, RGS2, RGS5, RHBDL2, RHBG, RHEBL1, RHOF, RHOT2, RHPN1,
RHPN1-AS1, RIBC2, RIMS3, RIPK2, RIPPLY2, RNASEH1, RNF135, RNF169, RNF212, RNF214, RNF25, RNF32, RNF32-DT, RNF40, RNGTT, RNLS, RNPS1, RNU11, RNU6ATAC, ROMO1, ROPN1L, RPA1, RPA2, RPAP1, RPF2,
RPL12, RPL13, RPL15, RPL21, RPL21P28, RPL26L1, RPL36AL, RPL37, RPL39L, RPLP2, RPP40, RPS12, RPS23, RPS28, RPS6KA2, RPS6KA5, RPS6KC1, RRAD, RRAGA, RRM1, RRM2, RRP15, RRP1B, RRP9, RSPH4A,
RSPRY1, RSU1, RTKN2, RTN1, RTN4IP1, RTN4R, RTN4RL2, RTTN, RUNDC1, RUNDC3A, RUNDC3B, RUSC2, RWDD2A, RWDD4, RXFP3, RXYLT1, S100A16, S100A2, S100PBP, S1PR1, SAMD1, SAMD10, SAMD12, SAMD9, SAP130,
SAR1B, SARDH, SART3, SASS6, SAXO6, SBDS, SCAND3, SCAP, SCARF1, SCARNA12, SCARNA17, SCARNA3, SCGB1A1, SCGB1C1, SCN5A, SDE2, SDF2L1, SDF4, SDHAF4, SDK2, SDSL, SEC11A, SEC16A, SEC16B, SEC24C,
SEC61A2, SEC61G, SEH1L, SELL, SEMA3C, SEMA4B, SEMA4C, SEMA4F, SEPHS1, SERGEF, SERHL2, SERPINA1, SETDB1, SEZ6L2, SF3A2, SFR1, SFXN3, SGCD, SGK1, SGO2, SGTB, SH2B1, SH2B3, SH2D6, SH2D7,
SH3TC2, SH3YL1, SHARPIN, SHC2, SHC3, SHCBP1, SHISA2, SHISA5, SHISAL2A, SHLD2, SHPK, SIGLEC7, SIPA1L3, SIRT5, SIVA1, SIX5, SKA1, SKA2, SKAP1, SKIC8, SKINT1L, SLAIN1, SLAMF1, SLC10A2, SLC10A7,
SLC12A9, SLC15A1, SLC16A1, SLC17A5, SLC17A9, SLC18B1, SLC1A3, SLC22A13, SLC22A24, SLC22A4, SLC22A7, SLC25A18, SLC25A26, SLC25A27, SLC25A29, SLC25A46, SLC25A6, SLC26A2, SLC26A5, SLC27A2, SLC29A2, SLC2A4, SLC2A8, SLC30A10, SLC34A2,
SLC35A5, SLC35D4, SLC35E4, SLC35F1, SLC35F2, SLC35F5, SLC35G2, SLC37A2, SLC38A4, SLC39A6, SLC39A9, SLC43A1, SLC46A2, SLC4A11, SLC52A2, SLC66A1, SLC6A12, SLC6A13, SLC7A2, SLC7A4, SLC7A5, SLC7A6OS, SLC9A2, SLC9A3-OT1, SLC9A8,
SLC9A9, SLC9B1, SLC9D1, SLCO4C1, SLEAR, SLF2, SLFN12L, SLFN13, SLIRP, SMARCB1, SMARCD1, SMC1B, SMC2, SMC4, SMC6, SMG5, SMO, SMPD1, SMPD4, SMUG1, SMYD2, SMYD4, SMYD5, SNAI3, SNAP25,
SNHG15, SNHG4, SNHG8, SNORA10, SNORA11B, SNORA13, SNORA16A, SNORA21, SNORA24, SNORA28, SNORA61, SNORA64, SNORA68, SNORA70, SNORA71D, SNORA7B, SNORA81, SNORD101, SNORD17, SNORD27, SNORD28, SNORD29, SNORD37, SNORD45A, SNORD45B,
SNORD46, SNORD48, SNORD4A, SNORD50A, SNORD59A, SNORD60, SNORD68, SNORD83A, SNORD87, SNORD89, SNRNP27, SNRNP40, SNRNP48, SNU13, SNUPN, SNX1, SNX32, SNX7, SOD3, SON, SORCS3, SOX2, SOX21, SOX30, SOX5,
SOX7, SOX9, SPACA9, SPAG17, SPAG5, SPAG5-AS1, SPATA25, SPATA33, SPATA7, SPC24, SPDL1, SPECC1, SPG11, SPICE1, SPINDOC, SPIRE1, SPIRE2, SPMIP4, SPP1, SPPL2A, SPRTN, SPRY3, SPSB4, SPTB, SPTBN2,
SPTBN5, SPTSSB, SQLE, SRCAP, SRFBP1, SRGAP3, SRI, SRP54, SRPRA, SRRD, SRXN1, SSH2, SSR2, SSR4, ST3GAL3, ST3GAL5, ST6GALNAC1, ST6GALNAC3, ST7L, ST8SIA1, ST8SIA6, STAC, STARD10, STARD13, STARD9,
STAU2, STEAP4, STIP1, STK11IP, STK36, STOML1, STOX1, STPG1, STRA13, STRADA, STRIP2, STRN3, STX11, STX17, STX1A, STX8, STXBP2, STXBP6, STYXL1, SUB1, SUCLG1, SUDS3, SULT1A2, SULT1E1, SUPT3H,
SUV39H1, SUV39H2, SV2C, SVEP1, SWAP70, SWI5, SYNC, SYNE4, SYNJ1, SYPL2, SYT1, SYVN1, TACC2, TACO1, TAF13, TAF1A, TAF3, TAF4B, TAF6L, TAF9, TAGLN3, TAL1, TANGO6, TANK, TAPBPL,
TATDN3, TAX1BP3, TBC1D2, TBC1D32, TBC1D5, TBCC, TBK1, TBR1, TBX18, TBX20, TBXT, TCAF1, TCF24, TCTN1, TDP1, TDRKH, TEC, TECPR2, TEDC2, TEKT3, TEKT4, TEPSIN, TESC, TEX22, TEX261,
TEX55, TFAP2A, TFB1M, TFPT, TGFA, THADA, THAP10, THAP12, THAP3, THAP6, THAP7, THAP7-AS1, THBS2, THOC1, TIAM1, TICAM2, TIGAR, TIGD5, TIGD6, TIGD7, TIMCC, TIMM44, TIMM9, TIPE1, TIPIN,
TIPRL, TJP2, TLL1, TLN2, TLR2, TLR3, TLR4, TLR5, TM4SF5, TM9SF1, TMA16, TMC3, TMC7, TMCC2, TMED1, TMED9, TMEFF2, TMEM101, TMEM117, TMEM128, TMEM144, TMEM14C, TMEM158, TMEM160, TMEM161B,
TMEM163, TMEM168, TMEM17, TMEM184A, TMEM196, TMEM198, TMEM205, TMEM214, TMEM216, TMEM229B, TMEM234, TMEM237, TMEM240, TMEM256, TMEM256-PLSCR3, TMEM267, TMEM41A, TMEM44, TMEM50B, TMEM52, TMEM63C, TMEM67, TMEM74, TMEM79, TMEM97,
TMPRSS6, TMX2, TMX2-CTNND1, TNC, TNFRSF11A, TNFRSF18, TNFSF13B, TNFSF18, TNFSF9, TNNC1, TOGARAM2, TOMM20L, TOMM22, TOMM40, TOMM5, TOP1MT, TOP2A, TOPBP1, TOPORS, TOR1AIP2, TOX, TOX4, TP53, TP53AIP1, TPD52L1,
TPGS2, TPK1, TPR, TRADD, TRAIP, TRAPPC11, TRAPPC2, TRAPPC2L, TRAPPC5, TRIAP1, TRIM14, TRIM17, TRIM25, TRIM36, TRIM45, TRIM55, TRIM59, TRIM67, TRMT112, TRMT13, TROAP, TRPC4, TSACC, TSC22D3, TSPAN17,
TSPAN31, TSPO2, TSTD2, TTBK2, TTC12, TTC14, TTC16, TTC21B, TTC23L, TTC27, TTC3, TTC36, TTC39B, TTC4, TTF2, TTI2, TTK, TTLL12, TTLL13, TTPAL, TUBB4A, TUBB6, TUBE1, TUBGCP3, TUFM,
TULP3, TUSC1, TUSC2, TWIST1, TWIST2, TWNK, TXLNB, TXN2, TXNDC16, TXNRD2, TYK2, TYW5, UBA6, UBAP2L, UBASH3B, UBE2A, UBE2B, UBE2D3, UBE2M, UBE2QL1, UBL5, UBL7, UBLCP1, UBR7, UBXN2A,
UBXN8, UCP1, UCP2, UGT1A3, UGT3A2, ULBP1, ULBP3, UNC13B, UNC5C, UQCC1, UQCR10, UQCRH, UROS, USE1, USH1G, USHBP1, USP12, USP18, USP20, USP27X, USP43, USP49, USP53, USP54, UTP15,
VAV3, VBP1, VCPIP1, VMA21, VMA22, VPS13C, VPS16, VPS18, VPS26C, VPS28, VPS45, VPS9D1, VRK2, VSTM2A, VTI1B, VTN, VWA1, VWA3B, VWDE, VWF, WASHC5, WBP1L, WDCP, WDR17, WDR19,
WDR27, WDR3, WDR35, WDR4, WDR5, WDR54, WDR55, WDR7, WDR73, WFDC1, WFDC2, WFDC3, WNK2, WNT11, WNT4, WNT9B, WSCD1, WWC2, WWC2-AS2, XKR8, XPC, XPNPEP1, XPNPEP3, XRN2, YAE1,
YBX2, YEATS4, YIPF3, YIPF4, YJU2, YRDC, ZBED5, ZBTB34, ZBTB37, ZBTB44, ZBTB8B, ZC2HC1A, ZC2HC1C, ZC3HAV1L, ZCCHC17, ZCCHC18, ZCCHC4, ZCCHC9, ZDBF2, ZDHHC21, ZDHHC24, ZFAND4, ZFAT, ZFP28, ZFP3,
ZFP30, ZFP36, ZFP69B, ZFPL1, ZFYVE16, ZIC3, ZKSCAN2, ZKSCAN4, ZMAT4, ZMAT5, ZMYM5, ZMYND19, ZNF112, ZNF132, ZNF133, ZNF143, ZNF165, ZNF174, ZNF18, ZNF181, ZNF197, ZNF2, ZNF204P, ZNF214, ZNF215,
ZNF225, ZNF227, ZNF23, ZNF230, ZNF234, ZNF235, ZNF236, ZNF248, ZNF25, ZNF26, ZNF274, ZNF276, ZNF284, ZNF300, ZNF302, ZNF331, ZNF333, ZNF343, ZNF35, ZNF358, ZNF37A, ZNF382, ZNF391, ZNF398, ZNF410,
ZNF416, ZNF420, ZNF425, ZNF426, ZNF43, ZNF432, ZNF436, ZNF438, ZNF440, ZNF444, ZNF445, ZNF461, ZNF467, ZNF470, ZNF486, ZNF491, ZNF500, ZNF501, ZNF502, ZNF510, ZNF512, ZNF525, ZNF527, ZNF528, ZNF529,
ZNF530, ZNF544, ZNF548, ZNF556, ZNF557, ZNF559-ZNF177, ZNF561, ZNF565, ZNF569, ZNF573, ZNF579, ZNF580, ZNF583, ZNF584, ZNF594, ZNF600, ZNF605, ZNF606, ZNF620, ZNF621, ZNF622, ZNF624, ZNF628, ZNF639, ZNF646,
ZNF653, ZNF660, ZNF662, ZNF668, ZNF670, ZNF670-ZNF695, ZNF674, ZNF7, ZNF70, ZNF71, ZNF749, ZNF75A, ZNF765, ZNF767P, ZNF774, ZNF778, ZNF780B, ZNF783, ZNF784, ZNF786, ZNF788P, ZNF79, ZNF793, ZNF8, ZNF804A,
ZNF816, ZNF816-ZNF321P, ZNF823, ZNF833P, ZNF835, ZNF836, ZNF846, ZNF876P, ZNF878, ZNF879, ZNRF2, ZP3, ZRANB1, ZSCAN22, ZSCAN25, ZSCAN31, ZSWIM2
